spermatogenic failure 48
Xenopus tropicalis, Alliance of Genome Resources disease annotations

A spermatogenic failure that is characterized by impaired spermatogenesis, primarily occurring at meiosis that has material basis in homozygous or compound heterozygous mutation in M1AP on chromosome 2p13.1.

Identifier: DOID:0112176
Synonyms: M1AP-related condition; SPGF48
Parent terms: is a autosomal recessive disease; is a spermatogenic failure; is a azoospermia
Evidence codes: IEA electronic annotation

Associated genes (1):
- m1ap (meiosis 1 associated protein): implicated via orthology, IEA based on M1AP (Hsa)
